# JHH2

Organism: Homo sapiens
Source: Harmonizome dataset CCLE Cell Line Gene Mutation Profiles
Set type: cell line
Association: gene-cell line associations by mutation of gene in cell line
Measurement: gene mutation by hybrid capture sequencing

cell line derived from liver (Cancer Cell Line Encyclopedia)

Genes (89):
- TRPS1 (transcriptional repressor GATA binding 1)
- CLTCL1 (clathrin heavy chain like 1)
- ASPH (aspartate beta-hydroxylase)
- BCR (BCR activator of RhoGEF and GTPase)
- FLCN (folliculin)
- PIP5K1A (phosphatidylinositol-4-phosphate 5-kinase type 1 alpha)
- BCL2A1 (BCL2 related protein A1)
- MAP3K1 (mitogen-activated protein kinase kinase kinase 1)
- WNK3 (WNK lysine deficient protein kinase 3)
- STK31 (serine/threonine kinase 31)
- CEP43 (centrosomal protein 43)
- ALPK1 (alpha kinase 1)
- DNAH8 (dynein axonemal heavy chain 8)
- WRN (WRN RecQ like helicase)
- ESR1 (estrogen receptor 1)
- MAP3K14 (mitogen-activated protein kinase kinase kinase 14)
- GPR137 (G protein-coupled receptor 137)
- ILK (integrin linked kinase)
- BRD2 (bromodomain containing 2)
- PHKG1 (phosphorylase kinase catalytic subunit gamma 1)
- GRK6 (G protein-coupled receptor kinase 6)
- MAML3 (mastermind like transcriptional coactivator 3)
- GCK (glucokinase)
- MAPK8IP2 (mitogen-activated protein kinase 8 interacting protein 2)
- ATR (ATR checkpoint kinase)
- TAF1L (TATA-box binding protein associated factor 1 like)
- PDGFB (platelet derived growth factor subunit B)
- FNBP1 (formin binding protein 1)
- KLF6 (KLF transcription factor 6)
- CACNB2 (calcium voltage-gated channel auxiliary subunit beta 2)
- FLI1 (Fli-1 proto-oncogene, ETS transcription factor)
- ARNT (aryl hydrocarbon receptor nuclear translocator)
- OBSCN (obscurin, cytoskeletal calmodulin and titin-interacting RhoGEF)
- PTPRU (protein tyrosine phosphatase receptor type U)
- GRIA3 (glutamate ionotropic receptor AMPA type subunit 3)
- SMO (smoothened, frizzled class receptor)
- NCAM1 (neural cell adhesion molecule 1)
- NPRL2 (NPR2 like, GATOR1 complex subunit)
- TRIM42 (tripartite motif containing 42)
- XPO5 (exportin 5)
- RGL4 (ral guanine nucleotide dissociation stimulator like 4)
- FZD1 (frizzled class receptor 1)
- ITPR2 (inositol 1,4,5-trisphosphate receptor type 2)
- NCOA3 (nuclear receptor coactivator 3)
- CAMKV (CaM kinase like vesicle associated)
- NF1 (neurofibromin 1)
- SEPTIN5 (septin 5)
- ROBO2 (roundabout guidance receptor 2)
- CASP4 (caspase 4)
- AR (androgen receptor)
- ADAM28 (ADAM metallopeptidase domain 28)
- PRKDC (protein kinase, DNA-activated, catalytic subunit)
- SIK3 (SIK family kinase 3)
- NIPBL (NIPBL cohesin loading factor)
- NKD2 (NKD inhibitor of Wnt signaling pathway 2)
- TTN (titin)
- AKAP9 (A-kinase anchoring protein 9)
- TRIO (trio Rho guanine nucleotide exchange factor)
- TP63 (tumor protein p63)
- SCD5 (stearoyl-CoA desaturase 5)
- SH3GL1 (SH3 domain containing GRB2 like 1, endophilin A2)
- ROS1 (ROS proto-oncogene 1, receptor tyrosine kinase)
- LRP2 (LDL receptor related protein 2)
- STK32C (serine/threonine kinase 32C)
- AMZ2 (archaelysin family metallopeptidase 2)
- CCL4 (C-C motif chemokine ligand 4)
- PKN1 (protein kinase N1)
- STK25 (serine/threonine kinase 25)
- TEC (tec protein tyrosine kinase)
- DST (dystonin)
- ATM (ATM serine/threonine kinase)
- PIK3R4 (phosphoinositide-3-kinase regulatory subunit 4)
- CREB3L2 (cAMP responsive element binding protein 3 like 2)
- PKDCC (protein kinase domain containing, cytoplasmic)
- VEGFC (vascular endothelial growth factor C)
- AURKC (aurora kinase C)
- EIF2AK3 (eukaryotic translation initiation factor 2 alpha kinase 3)
- CHRNA5 (cholinergic receptor nicotinic alpha 5 subunit)
- TLR3 (toll like receptor 3)
- NR1H2 (nuclear receptor subfamily 1 group H member 2)
- FN1 (fibronectin 1)
- PIK3C2A (phosphatidylinositol-4-phosphate 3-kinase catalytic subunit type 2 alpha)
- AAK1 (AP2 associated kinase 1)
- BRCA2 (BRCA2 DNA repair associated)
- ADGRG4 (adhesion G protein-coupled receptor G4)
- CDC42BPG (CDC42 binding protein kinase gamma)
- PAX3 (paired box 3)
- AKAP12 (A-kinase anchoring protein 12)
- NPR1 (natriuretic peptide receptor 1)
